Organism: Caenorhabditis elegans
Source: WormEnrichr library Anatomic Associations WormBase 2018
Set type: genes associated with an anatomical structure

Genes (10):
- egl-18 (Putative transcription factor egl-18)
- rnt-1 (Runt-related transcription factor rnt-1)
- peb-1 (FLYWCH-type zinc finger-containing protein peb-1)
- cye-1 (G1/S-specific cyclin-E)
- nhr-168 (Nuclear Hormone Receptor family)
- lin-22 (Helix-loop-helix protein lin-22)
- cdh-3 (Cadherin-3)
- ceh-16 (Homeobox protein engrailed-like ceh-16)
- lon-3 (Cuticle collagen lon-3)
- unc-130 (Forkhead box protein unc-130)

Set: H1L(WBbt:0004766)
